Organism: Escherichia coli K-12
Source: Gene Ontology annotations
Aspect: biological process
Evidence codes: EXP inferred from experiment; IBA biological aspect of ancestor; IDA direct assay; NAS non-traceable author statement

Genes annotated directly (4):
- nrdD (anaerobic ribonucleoside-triphosphate reductase): acts upstream of or within, IDA PMID:2648390; EXP PMID:2833197; IDA PMID:7929317 | involved in, IDA PMID:7929317; NAS PMID:8954104; IBA
- nrdB (ribonucleoside-diphosphate reductase 1 subunit beta): involved in, IDA PMID:9395490
- nrdG (anaerobic ribonucleoside-triphosphate reductase activating protein): involved in, NAS PMID:8954104
- nrdA (ribonucleoside-diphosphate reductase 1 subunit alpha): involved in, IDA PMID:9395490

Complexes and other annotated entities (3):
- nrdDG class III anaerobic ribonucleotide reductase activation complex: involved in, NAS PMID:8954104
- Ribonucleoside-diphosphate reductase 1 complex: involved in, IDA PMID:9395490
- nrdD class III anaerobic ribonucleotide reductase complex: involved in, IDA PMID:7929317

Further genes annotated to more specific terms (8):
thyA, dcd, tmk, yghT, dut, tdk, yghR, yfbR

GO term: 2'-deoxyribonucleotide biosynthetic process
The chemical reactions and pathways resulting in the formation of a 2'-deoxyribonucleotide, a compound consisting of 2'-deoxyribonucleoside (a base linked to a 2'-deoxyribose sugar) esterified with a phosphate group at either the 3' or 5'-hydroxyl group of the sugar.
Identifier: GO:0009265
Synonyms: 2'-deoxyribonucleotide anabolism; 2'-deoxyribonucleotide biosynthesis; 2'-deoxyribonucleotide formation; 2'-deoxyribonucleotide synthesis
Parent terms: is a nucleotide biosynthetic process; is a 2'-deoxyribonucleotide metabolic process; is a deoxyribose phosphate biosynthetic process
Child terms with annotated genes: deoxyribonucleoside triphosphate biosynthetic process (5); pyrimidine deoxyribonucleotide biosynthetic process (8)
